Nephrogenic Diabetes Insipidus, Type I
Homo sapiens, Enrichr library DisGeNET

Set type: genes associated with a disease
Resource: https://www.disgenet.org

Genes (10):
- OXTR (oxytocin receptor)
- VWF (von Willebrand factor)
- AVP (arginine vasopressin)
- NAA10 (N-alpha-acetyltransferase 10, NatA catalytic subunit)
- PRKCA (protein kinase C alpha)
- AVPR2 (arginine vasopressin receptor 2)
- ARHGAP4 (Rho GTPase activating protein 4)
- AQP2 (aquaporin 2)
- SGCG (sarcoglycan gamma)
- COX8A (cytochrome c oxidase subunit 8A)
